Compound: Vorinostat
Species: Homo sapiens
Database: DSigDB
Evidence: approved drug, ChEMBL activity

Targets (12):
- ACE (angiotensin I converting enzyme)
- CFTR (CF transmembrane conductance regulator)
- GMNN (geminin DNA replication inhibitor): Potency 3662.6 nM; Potency 3349.8 nM; Potency 14963.1 nM
- HDAC1 (histone deacetylase 1)
- HDAC2 (histone deacetylase 2)
- HDAC3 (histone deacetylase 3)
- HDAC4 (histone deacetylase 4)
- HDAC6 (histone deacetylase 6)
- HDAC7 (histone deacetylase 7)
- NFE2L2 (NFE2 like bZIP transcription factor 2): Potency 2310.9 nM; Potency 4466.8 nM
- NR0B1 (nuclear receptor subfamily 0 group B member 1): IC50 747.17 nM
- PAX8 (paired box 8): AC50 4580.0 nM
